GO term: meiotic chromosome condensation
Species: Saccharomyces cerevisiae S288C
Database: Gene Ontology annotations
Description: Compaction of chromatin structure prior to meiosis in eukaryotic cells.
Identifier: GO:0010032
Synonyms: chromosome condensation involved in meiotic cell cycle
Parent terms: is a chromosome condensation; is a chromosome organization involved in meiotic cell cycle
Aspect: biological process
Evidence codes: IBA biological aspect of ancestor; IMP mutant phenotype

Genes annotated directly (2):
- YCS4 (condensin subunit YCS4): involved in, IMP PMID:14662740; IBA
- YCG1 (condensin subunit YCG1): involved in, IMP PMID:14662740
